Set: mitotic cell cycle checkpoint signaling
Species: Homo sapiens
Database: Harmonizome dataset GO Biological Process Annotations 2025
Link: http://amigo.geneontology.org/amigo/term/GO:0007093
Set type: biological process
Association: gene-biological process associations from curated gene annotations
Measurement: association by literature curation

Genes (27):
- PABIR1 (PP2A Aalpha (PPP2R1A) and B55A (PPP2R2A) interacting phosphatase regulator 1)
- ABRAXAS1 (abraxas 1, BRCA1 A complex subunit)
- RBBP8 (RB binding protein 8, endonuclease)
- ETAA1 (ETAA1 activator of ATR kinase)
- ARTN (artemin)
- NABP2 (nucleic acid binding protein 2)
- BRCC3 (BRCA1/BRCA2-containing complex subunit 3)
- SETMAR (SET and mariner transposase domain methyltransferase)
- CHEK1 (checkpoint kinase 1)
- CHMP4C (charged multivesicular body protein 4C)
- BARD1 (BRCA1 associated RING domain 1)
- AURKB (aurora kinase B)
- VPS4A (vacuolar protein sorting 4 homolog A)
- SERPINA2 (serpin family A member 2 (gene/pseudogene))
- NABP1 (nucleic acid binding protein 1)
- MRE11 (MRE11 double strand break repair nuclease)
- CDK5RAP3 (CDK5 regulatory subunit associated protein 3)
- PLK3 (polo like kinase 3)
- INIP (INTS3 and NABP interacting protein)
- ZFYVE19 (zinc finger FYVE-type containing 19)
- BABAM1 (BRISC and BRCA1 A complex member 1)
- CHFR (checkpoint with forkhead and ring finger domains)
- BRCA1 (BRCA1 DNA repair associated)
- BABAM2 (BRISC and BRCA1 A complex member 2)
- UIMC1 (ubiquitin interaction motif containing 1)
- RAD50 (RAD50 double strand break repair protein)
- INTS3 (integrator complex subunit 3)
